Organism: Mus musculus
Source: miEAA, miRPathDB GO Biological process mature

microRNAs (2):
mmu-miR-1960 mmu-miR-682

microRNA set: proteasomal protein catabolic process
